microRNA set: RHOC
Species: Homo sapiens
Database: miEAA, miRTarBase mature

microRNAs (65):
- hsa-miR-4260
- hsa-miR-17-5p
- hsa-miR-138-5p
- hsa-miR-6810-5p
- hsa-miR-7973
- hsa-miR-302a-3p
- hsa-miR-520a-3p
- hsa-miR-6763-5p
- hsa-miR-20a-5p
- hsa-miR-3974
- hsa-miR-526b-3p
- hsa-miR-501-5p
- hsa-miR-4725-3p
- hsa-miR-302b-3p
- hsa-miR-512-3p
- hsa-miR-7978
- hsa-miR-3124-3p
- hsa-miR-519d-3p
- hsa-miR-568
- hsa-miR-493-5p
- hsa-miR-106a-5p
- hsa-miR-2110
- hsa-miR-520c-3p
- hsa-miR-6867-5p
- hsa-miR-6131
- hsa-miR-133a-5p
- hsa-miR-6818-5p
- hsa-miR-5590-3p
- hsa-miR-3121-5p
- hsa-miR-591
- hsa-miR-302d-3p
- hsa-miR-520e-3p
- hsa-miR-106b-5p
- hsa-miR-93-5p
- hsa-miR-3150a-3p
- hsa-miR-450a-2-3p
- hsa-miR-4747-5p
- hsa-miR-3609
- hsa-miR-302c-3p
- hsa-miR-372-3p
- hsa-miR-302e
- hsa-miR-7152-5p
- hsa-miR-4796-3p
- hsa-miR-520b-3p
- hsa-miR-3074-5p
- hsa-miR-20b-5p
- hsa-miR-493-3p
- hsa-miR-548ah-5p
- hsa-miR-5572
- hsa-miR-373-3p
- hsa-miR-520d-3p
- hsa-miR-124-3p
- hsa-miR-1914-5p
- hsa-miR-4271
- hsa-miR-142-5p
- hsa-miR-5196-5p
- hsa-miR-6857-5p
- hsa-miR-4677-3p
- hsa-miR-3650
- hsa-miR-455-3p
- hsa-miR-6780b-5p
- hsa-miR-1-3p
- hsa-miR-340-5p
- hsa-miR-6808-3p
- hsa-miR-6807-5p
